Organism: Caenorhabditis elegans
Source: Alliance of Genome Resources curated wild-type expression

Genes expressed here (35):
- elt-3 (Transcription factor elt-3): (Nematoda Life Stage, immunohistochemistry) PMID:10191044
- hbl-1 (C2H2-type domain-containing protein;Hunchback-like protein): (Nematoda Life Stage, in situ reporter) PMID:9917360; (Nematoda Life Stage, in situ reporter) PMID:12737800
- daf-3 (Smad protein daf-3): (Nematoda Life Stage, in situ reporter) PMID:9334330
- ets-4 (Transcription factor ets-4): (Nematoda Life Stage, in situ reporter) PMID:11175356
- lin-39 (Homeobox protein lin-39): (Nematoda Life Stage, in situ reporter) PMID:16782085; (Nematoda Life Stage, in situ reporter) PMID:16412617
- flp-21 (GLGPRPLRF-amide): (Nematoda Life Stage, in situ reporter) PMID:15236235
- hlh-3 (Helix-loop-helix protein 3): (Nematoda Life Stage, in situ reporter) PMID:18586090
- unc-6 (Netrin unc-6): (Nematoda Life Stage, in situ reporter) PMID:20382828; (Nematoda Life Stage, in situ reporter) PMID:8562088
- pax-3 (Paired box protein 3 homolog): (L1 larva Ce, in situ reporter) PMID:26953187
- daf-12 (Nuclear hormone receptor HR3;Nuclear hormone receptor family member daf-12): (Nematoda Life Stage, in situ reporter) PMID:10859169
- let-502 (Rho-associated protein kinase let-502): (Nematoda Life Stage, in situ reporter) PMID:10208747
- dre-1 (F-box domain-containing protein;F-box protein dre-1): (Nematoda Life Stage, in situ reporter) PMID:17336909
- ref-2 (Zinc finger transcription factor ref-2): (Nematoda Life Stage, in situ reporter) PMID:23586691; (Nematoda Life Stage, in situ reporter) PMID:17244357; 1 more
- qua-1 (Protein qua-1): (Nematoda Life Stage, in situ reporter) PMID:16502424
- lpr-1 (Lipocalin domain-containing protein;Lipocln_cytosolic_FA-bd_dom domain-containing protein): (Nematoda Life Stage, in situ reporter) PMID:19269285
- mab-5 (Homeobox protein mab-5): (Nematoda Life Stage, immunohistochemistry) PMID:8103754
- dpy-19 (C-mannosyltransferase dpy-19): (Nematoda Life Stage, in situ reporter) PMID:11023868
- wrt-8 (Warthog protein 8 N-product): (Nematoda Life Stage, in situ reporter) PMID:10523520
- ceh-20 (Homeobox protein ceh-20): (Nematoda Life Stage, in situ reporter) PMID:15750187
- psa-3 (Transcriptional coregulator psa-3): (Nematoda Life Stage, in situ reporter) PMID:16824957
- plx-1 (Sema domain-containing protein): (Nematoda Life Stage, in situ reporter) PMID:11959816
- lin-14 (Protein lin-14): (Nematoda Life Stage, immunohistochemistry) PMID:2922060
- let-70 (Ubiquitin-conjugating enzyme E2 2): (Nematoda Life Stage, in situ reporter) PMID:8670823
- vab-15 (Homeobox protein vab-15): (Nematoda Life Stage, in situ reporter) PMID:11333230
- nhr-40 (Nuclear hormone receptor family member nhr-40): (Nematoda Life Stage, in situ reporter) PMID:16920335
- dpy-7 (Cuticle collagen dpy-7): (Nematoda Life Stage, in situ reporter) PMID:9121480
- cul-2 (Cullin-2): (Nematoda Life Stage, immunohistochemistry) PMID:10587644
- nhr-25 (Nuclear hormone receptor family member nhr-25): (Nematoda Life Stage, in situ reporter) PMID:10772806
- egl-18 (Putative transcription factor egl-18): (Nematoda Life Stage, in situ reporter) PMID:14975731
- unc-83 (KASH domain-containing protein;Nuclear migration protein unc-83): (Nematoda Life Stage, immunohistochemistry) PMID:11748140
- pry-1 (Axin-like protein pry-1): (Nematoda Life Stage, in situ reporter) PMID:12023307
- unc-40 (Netrin receptor unc-40): (Nematoda Life Stage, in situ reporter) PMID:8861903
- cye-1 (G1/S-specific cyclin-E): (Nematoda Life Stage, immunohistochemistry) PMID:12606285
- apr-1 (Adenomatous polyposis coli protein;Adenomatous polyposis coli protein-related protein 1): (Nematoda Life Stage, immunohistochemistry) PMID:10766743
- unc-73 (CRAL-TRIO domain-containing protein;DH domain-containing protein;Rho guanine nucleotide exchange factor 26;Triple functional domain protein): (Nematoda Life Stage, in situ reporter) PMID:16140983; (Nematoda Life Stage, in situ reporter) PMID:9529254

Structure: P7
The seventh (count from anterior-most) of twelve postembryonic blast cells for ventral cord motorneurons, ventral hypodermis, vulva, male preanal ganglion; ventral hypodermis in L1.
Identifier: WBbt:0006776
Parent terms: is a ventral cord blast cell
